Organism: Mus musculus
Source: Enrichr library Allen Brain Atlas
Set type: genes expressed above or below the brain average in a brain structure
Resource: http://www.brain-map.org/

Up-regulated or higher (301):
Abca9, Abcc2, Abhd12b, Acsl3, Adamts15, Adamts19, Adarb1, Adarb2, Adgrf5, Afap1, Agfg1, AIM1, Amn, Amotl1, Ankle1, Ankrd34c, Arhgap6, Atad5, Atg4a, Atp11c, Atpaf1, Avpi1, B4galt5, Bach2, Bhlhe23,
Bmper, Bpgm, C12ORF45, C2ORF88, C6ORF15, C6ORF201, C9ORF142, Cacna1c, Cacnb2, Camk1d, Capn10, Cbx4, Cbx8, Ccdc136, Ccdc60, Ccdc7a, Cdyl, Cenpl, Chaf1a, Chrna4, Chrnb2, Chst8, Cib2, Cldnd2, Clic6,
Clmn, Cnksr1, Cnksr3, Coch, Creg1, Csrp1, Cthrc1, Ddah1, Ddhd1, Cit, Dhrs13, Dnaaf19, Drd3, Dsg4, Eef2kmt, Ehf, Eml3, En1, Enah, Entrep1, Epn3, Epo, Ero1b, Extl3, F2r,
Fabp1, Fads6, Fah, Fam110b, Fam161a, Fam20c, Fancl, Far2, Fbxo9, Fem1c, Fgf16, Fhdc1, Fign, Flnb, Fn3k, Fpr2, Fras1, Frmd4a, Frmpd2, Fryl, Fundc2, Gabra4, Gabrd, Gabrr1, Galk2,
Gast, Gc, Gbe1, Rgs16, Gdf11, Gdpd5, Gjc1, Gpr12, Gpx1, Grid2ip, Grk5, Grm1, Gss, Gtf2ird1, Has2, Hcrt, Hexim1, Hrh3, Hycc2, Iah1, Ifi35, Ift57, Il1b, Il27ra, Il5,
Il9r, Inpp4b, Inpp5a, Iqck, Irag1, Isl1, Itgae, Itgb1bp1, Itgb3, Iyd, Kcnc2, Kcnh6, Kcnip4, Kcnq3, Khdc4, KIAA1804, Klk10, Krt31, L1cam, Lamp2, Lancl3, Nrl, Lcn8, Lef1, LHFP,
Lig4, Lrrc36, Lrrtm1, Lrtm2, Ly96, Maob, Marco, Mical2, Mmp15, Mmp20, Mpv17l2, Mrps9, Myadml2, Mybph, Myh13, Nkd1, Ntng1, Opn3, Or10v1, Or1j1, Or6a2, Oxnad1, Pax6, Pcdh9, Pcdha1,
Pcdhb3, Pde7b, Pdp1, Phactr4, Pinx1, Pitx2, Pkp2, Pla2r1, Plcb4, Plekha7, Plekha8, Plekhg1, Pmch, Pou4f3, Ppard, Ppp2r5d, Ppp4r4, Prkcd, Prkch, Prkd1, Pkd2, Prr11, Prss27, Prss37, Ptpn3,
Ptpn4, Ptpn7, Ptprj, Qrfpr, Rab31, Rab37, Rab3c, Rab4a, Ramp3, Rasl11a, Retreg1, Rgs8, Rhou, Rmi1, Rnase9, Rora, Rorb, Sack1e, Samd5, Sash1, Sat1, Scube2, Sdf2l1, Secisbp2l, Sel1l3,
Sema6a, Sftpd, Sh3d19, Shd, Shisal1, Slc22a15, Slc25a37, Slc25a41, SLC35E2B, Slc35h1, Slc45a1, Slc6a13, Slc6a3, Slc9a1, SLCO1B3, Slitrk6, Socs6, Spaca4, Spag16, Spire2, Spock3, Sptlc2, Srgap1, St3gal4, St6galnac1,
Stard9, Syt9, Tab3, Tacc3, Tafa4, Tbc1d14, Tbc1d19, Tcf7l2, Tecta, Tfap2e, Tfcp2l1, Th, Themis, Tiprl, Tln2, Tlr9, Tm7sf2, Tmem139, Tmem163, Tmem41a, Tnnt1, Top3a, Topbp1, TP63, Tpd52l1,
Trdmt1, Trpc3, Trpm2, Tsks, Tspan14, Txn1, Ube3d, Unc45a, Ust, Vamp3, Vangl1, Vash2, Vav3, Vsig8, Vsx1, Wdr64, Wdr86, Wfdc5, Xylt2, Ybey, Zdhhc14, Zdhhc22, Zfhx3, Zfp804a, Zmat4,
Zscan21

Down-regulated or lower (300):
Ift46, Lrrc14b, C6ORF165, Pcsk5, Pfkfb4, Klf11, Igfbp6, Tg, Cntf, Prdx6, Mctp1, Rgs1, Katnal2, Apol8, Snx11, Ttll6, Socs3, Wscd2, Cript, Stk36, Tlr8, Arl5b, Spmip8, Pcbd2, Zfp64,
Cyb5rl, Mrgprg, Cdkn1a, Cd300lf, CXORF23, Fcho2, Kcng1, Clpb, Fundc1, Rpl12, Snx4, Rnf38, Gpr87, C9ORF173, Rspo2, Psmd12, Zdhhc19, Gtsf1l, Zfp341, Tor3a, Tram2, C8b, Tagln2, Rnps1, Fasl,
Commd2, Trim36, Cimap1a, C9ORF9, Greb1l, Gemin5, Pgd, Blzf1, Ssbp3, Xkr9, Mpp4, Sall3, Abhd5, Dtna, Dtwd1, Bmpr1a, Krt20, Baiap2l1, Ttc38, Mob3a, Me2, Maml3, Morc4, Duoxa2, Lpar5,
Rsad2, Vsig10, Rhbdd1, Lipk, Susd3, Smoc2, Rgsl1, Ankdd1b, Rabl3, Gmip, Col5a1, Col4a6, Adora2b, Krt32, Abcg2, Rps6ka2, Cep192, Invs, Xtbd1, Ca1, Trmt6, Tmco4, Nfya, Pdia2, Zfp474,
Garin5a, Ccr8, Tom1l1, P3h1, Ppm1d, Qrfp, Dhtkd1, Rpa3, Tmem190, Trpc5, C4ORF22, Lrrc58, Pcdhgb1, Upk1b, Atp6v0a4, Chmp2b, Trpc6, Cflar, Ampd1, Pak6, Pcdhgb7, Supt7l, Tdg, Naf1, Dlgap2,
Anxa2, Tspyl5, Smurf2, Taf1d, Tpbg, Smo, Slc47a1, Chst15, Hps4, Tbc1d8b, Wdhd1, Aloxe3, Taar2, Stk40, Rnf40, ZNF627, Itpr3, Slc25a24, Kcnq4, Zfp82, Gipc2, Gdf9, Layn, Chek1, Pgr,
Prlhr, Myo1h, HIST2H3A, Cenph, LGALS9B, B3gnt2, Mmp11, Sfrp1, Mtfr1, Lad1, Eci1, Igbp1, Elf3, Pof1b, Slc4a1, TAS2R7, Psapl1, Fpgt, Slc22a5, Oxa1l, Gfpt2, Stx2, Cdc73, Rhbdf2, Or56a4,
Sgsh, Tll1, Pygm, Nufip1, Reep6, Suox, Gpx7, Slc5a7, Glis3, Gcnt2, Ptgr1, Rfx6, Fignl1, Cd79a, Hsd3b1, Plscr1, Tspan31, Ppil6, Adamts6, Arhgap17, C17ORF67, Exoc4, Sh3pxd2a, Mpeg1, Crh,
Ptpru, C1ORF115, Acadl, Bcl2a1a, Cep72, Casp8, Mesp1, Tfap2b, Gtf2a2, Nek7, Asb17, Zbtb11, C12ORF42, Nxn, Lat2, Stx19, Cln8, C20ORF173, Hfm1, Ctbp2, Fsip1, Tmem221, Galnt4, Tap2, Leo1,
Mdk, Tmem74, Crbn, Cop1, Rhpn1, Mob1b, Ephx1, Gbp2, Atad2, Rnf41, CXORF66, Abca12, Slain2, Cfi, Smad3, Btk, Sp110, Aox1, Ctsk, Degs2, Gpr160, C20ORF196, Scamp4, KIAA0391, TAS2R40,
Pgc, Rag2, Aadac, Aadacl4, KIF4A, Rab34, Neurl1a, Gata4, Shh, Gfus, Eif3k, Klhdc8b, Nipa2, Sox5, Meox1, Cenpn, Cdkl4, Sh2d1a, Alppl2, Col5a2, Per3, Zc3h12c, Pgm2, Gbp6, Scml4,
Hoxb13, B3gat2, Lhx4, Mmd2, Ltbp2, Pigf, Dedd2, Glod5, Il1rapl2, Dennd3, Ctsz, Mcoln3, Ly6g5c, Lep, Gmppb, Dcbld1, Rbp1, Cox4i2, Tmem37, Lmnb2, Atf3, Atp10b, Taf5, Uggt2, Irf1

Set: p2 part of the zona limitans core population
